microRNA set: KLF15
Species: Homo sapiens
Database: miEAA, miRTarBase mature

microRNAs (1):
hsa-miR-376a-3p
